hypomyelinating leukodystrophy 9
Xenopus tropicalis, Alliance of Genome Resources disease annotations

A hypomyelinating leukodystrophy characterized by delayed psychomotor development, spasticity, and nystagmus starting in the first year of life that has material basis in compound heterozygous mutation in the RARS gene on chromosome 5q34.

Identifier: DOID:0060791
Synonyms: HLD9; RARS1-RELATED CONDITION; RARS-related autosomal recessive hypomyelinating leukodystrophy; RARS-RELATED DISORDERS
Parent terms: is a autosomal recessive disease; is a hypomyelinating leukodystrophy
Evidence codes: IEA electronic annotation

Associated genes (1):
- rars1 (arginyl-tRNA synthetase 1): implicated via orthology, IEA based on RARS1 (Hsa)
